Drug targets in DrugBank (Homo sapiens), target genes, then the drug

TERT, PTGES3, SCYL1, SMG6: Grn163l
TERT: Imetelstat
TERT: Lividomycin A
TERT: Tertomotide
TF, KLK1, APP, ATP1A1: Aluminium
TF, KLK1, APP, ATP1A1: Aluminium phosphate
TF, KLK1, APP, ATP1A1: Aluminum acetate
TF, MPG, ATOX1, A2M: Cisplatin
TF, BCHE: Dichlorvos
TF, CP, POLB, FTH1, EGLN1, HDAC8, TFRC, HBA2, FEN1, NEIL2, AHSP, NEIL1, FXN: Ferrous ascorbate
TF, CP, POLB, FTH1, EGLN1, HDAC8, TFRC, HBA2, FEN1, NEIL2, AHSP, NEIL1, FXN: Ferrous fumarate
TF, CP, POLB, FTH1, EGLN1, HDAC8, TFRC, HBA2, FEN1, NEIL2, AHSP, NEIL1, FXN: Ferrous gluconate
TF, CP, POLB, FTH1, EGLN1, HDAC8, TFRC, HBA2, FEN1, NEIL2, AHSP, NEIL1, FXN: Ferrous glycine sulfate
TF, CP, POLB, FTH1, EGLN1, HDAC8, TFRC, HBA2, FEN1, NEIL2, AHSP, NEIL1, FXN: Ferrous succinate
TF, CP, POLB, FTH1, EGLN1, HDAC8, TFRC, HBA2, FEN1, NEIL2, AHSP, NEIL1, FXN: Iron
TF, ACHE, BCHE: Isoflurophate
TFPI: Andexanet alfa
TFPI: Marstacimab
TFRC: Ferric cation
TFRC, HBA2: Ferric derisomaltose
TFRC, HBA2: Ferrous sulfate anhydrous
TFRC: Tetraferric tricitrate decahydrate
TGFB1: Disitertide
TGFB1, TGFBR1: Galunisertib
TGFB1: Hyaluronidase
TGFB1: Hyaluronidase (human recombinant)
TGFB1: Hyaluronidase (ovine)
TGFB1: Pirfenidone
TGFB2: Trabedersen
TGFB3, EPN1, TNFSF13B: 1,4-Dioxane
TGFBR1: 2-(6-methylpyridin-2-yl)-N-pyridin-4-ylquinazolin-4-amine
TGFBR1: 3-(4-Fluorophenyl)-2-(6-Methylpyridin-2-Yl)-5,6-Dihydro-4h-Pyrrolo[1,2-B]Pyrazole
TGFBR1: 4-(3-Pyridin-2-Yl-1h-Pyrazol-4-Yl)Quinoline
TGFBR1: LY-3200882
TGFBR1: N-1H-indazol-5-yl-2-(6-methylpyridin-2-yl)quinazolin-4-amine
TGFBR1: N-[4-(5-fluoro-6-methylpyridin-2-yl)-5-quinoxalin-6-yl-1H-imidazol-2-yl]acetamide
TGFBR1: Naphthyridine Inhibitor
TGFBR1: Vactosertib
TGM2: Anethole trithione
TGM2: Oltipraz
